Organism: Homo sapiens
Source: Human Reference Atlas ASCT+B tables
Organ: allen brain
References: Siletti, Kimberly et al. 2022. "Transcriptomic diversity of cell types across the adult human brain." bioRxiv. https://doi.org/10.1101/2022.10.12.511898; https://doi.org/10.1101/2022.10.12.511898

Gene markers (3):
CD36, LTBP1, SIM1

Cell type: Mmb_333, allen brain
Located in: hypothalamus
